GO term: DPS complex
Species: Nakaseomyces glabratus CBS 138
Database: Gene Ontology annotations
Description: A protein serine/threonine phosphatase complex that in S. pombe consists of the proteins Dis2, Ppn1, and Swd22.
Identifier: GO:1990567
Parent terms: is a protein serine/threonine phosphatase complex
Aspect: cellular component
Evidence codes: IEA electronic annotation

Genes annotated directly (1):
- GLC7 (type 1 serine/threonine-protein phosphatase catalytic subunit GLC7): part of, IEA
